Organism: Homo sapiens
Source: miEAA, miRTarBase mature

microRNAs (1):
hsa-miR-145-5p

microRNA set: CRNDE
